copper ion transmembrane transport
Macaca mulatta, Gene Ontology annotations

The directed movement of copper cation across a membrane.

Identifier: GO:0035434
Synonyms: copper cation transmembrane transport; copper ion membrane transport
Parent terms: is a copper ion transport; is a monoatomic cation transmembrane transport
Child terms with annotated genes: plasma membrane copper ion transport (1); copper ion export (2)
Aspect: biological process
Evidence codes: IBA biological aspect of ancestor; IEA electronic annotation

Genes annotated directly (4):
- SLC31A1 (solute carrier family 31 member 1): involved in, IBA; IEA
- ATP7A (ATPase copper transporting alpha): involved in, IEA
- SLC31A2 (solute carrier family 31 member 2): involved in, IEA
- ATP7B (ATPase copper transporting beta): involved in, IEA
